Organism: Homo sapiens
Source: Enrichr library Orphanet Augmented 2021
Set type: genes associated with a disease
Resource: http://www.orphadata.org/

Genes (102):
ADAMTS15 AMOTL2 ANO1 BCAM BCAR1 BGN BOK C1QTNF5 CAV1 CAVIN1 CCN1 CCN2 CCND1 CD276 CDC42BPB CDC42EP1 CNOT12 COL12A1 COL16A1 COL1A1 COL1A2 COL3A1 COL4A1 COL4A2 COL5A1
COL5A2 COL6A1 COL6A2 CPZ CXCL12 DAB2IP DOCK1 DOCK6 EDNRA EFEMP1 EGFR EHD2 EPHA2 ERBB2 ERRFI1 FAM114A1 FBLIM1 FKBP9 FN1 FOXS1 GNG12 GPC1 HSPB8 HSPG2 HTRA1
IGF2 IGFBP3 IGFBP4 ITGB5 JPH2 KIAA1217 LAMA5 LAMB2 LTBP2 MRGPRF MXRA5 MYL9 MYO1C NES NOTCH3 NTN4 NUAK1 OLFML3 PALLD PARVA PDGFB PHLDB1 PLPP3 POSTN PPIC
PTPN21 PXDC1 RHBDF1 RHOD RND3 S100A16 SCARA3 SDC4 SEMA3F SEPTIN10 SERPINH1 SH3BP4 SLCO2A1 SOD3 SRPX2 SYDE1 TAGLN TEAD2 TEAD3 TJP1 TM4SF1 TNS2 TPM1 TSPAN9 WFS1
WWTR1 YAP1

Gene set: Dermatofibrosarcoma protuberans ORPHA:31112
